# Prekallikrein Deficiency

Organism: Rattus norvegicus
Source: Rat Genome Database disease ontology annotations
Evidence codes: ISO sequence orthology

This disease is a rare asymptomatic clotting defect characterized by prolongation of activated partial thromboplastin time

Genes annotated directly (1):
- Klkb1 (kallikrein B1): ISO from CTD; ISO from OMIM; ISO from ClinVar PMID:12871337

Identifier: DOID:9003851
Synonyms: Fletcher Factor Deficiency; INHERITED PREKALLIKREIN DEFICIENCY; KLKB1-RELATED CONDITION; PKKD; PKK Deficiency
Parent terms: is a blood coagulation disease
